positive regulation of cholesterol biosynthetic process (GO:0045542)
Homo sapiens, miEAA, GO Annotations indirect mature

microRNAs (164):
hsa-miR-5688, hsa-miR-30e-5p, hsa-miR-4638-3p, hsa-miR-3177-3p, hsa-miR-652-3p, hsa-miR-7-2-3p, hsa-miR-7-5p, hsa-miR-4513, hsa-miR-7112-5p, hsa-miR-137-3p, hsa-miR-524-5p, hsa-miR-326, hsa-miR-365a-3p, hsa-miR-4722-5p, hsa-miR-6504-3p, hsa-miR-6785-5p, hsa-miR-4725-3p, hsa-miR-4644, hsa-miR-16-5p, hsa-miR-302d-5p, hsa-miR-532-3p, hsa-miR-4286, hsa-miR-299-3p, hsa-miR-567, hsa-miR-4796-3p,
hsa-miR-487a-3p, hsa-let-7c-5p, hsa-miR-6782-5p, hsa-miR-3149, hsa-miR-186-3p, hsa-miR-10a-5p, hsa-miR-486-3p, hsa-miR-5692a, hsa-miR-26a-5p, hsa-miR-342-3p, hsa-miR-520g-3p, hsa-miR-4773, hsa-miR-1298-5p, hsa-miR-3613-5p, hsa-miR-526b-5p, hsa-miR-8077, hsa-miR-4474-3p, hsa-miR-6819-3p, hsa-miR-33a-5p, hsa-miR-129-5p, hsa-miR-7109-3p, hsa-miR-6721-5p, hsa-miR-589-3p, hsa-miR-6824-5p, hsa-miR-675-3p,
hsa-miR-4524a-3p, hsa-miR-195-3p, hsa-miR-6749-3p, hsa-miR-128-3p, hsa-miR-7160-5p, hsa-miR-4781-3p, hsa-miR-4698, hsa-miR-26b-5p, hsa-miR-497-5p, hsa-miR-130b-5p, hsa-miR-4753-3p, hsa-miR-15a-5p, hsa-miR-29b-3p, hsa-miR-6069, hsa-miR-1295b-5p, hsa-miR-7-1-3p, hsa-miR-877-5p, hsa-miR-4524b-3p, hsa-miR-297, hsa-miR-148b-3p, hsa-miR-302b-5p, hsa-miR-6855-3p, hsa-miR-5189-3p, hsa-miR-4768-3p, hsa-miR-6857-3p,
hsa-miR-16-2-3p, hsa-miR-3690, hsa-miR-424-5p, hsa-miR-331-3p, hsa-miR-6838-5p, hsa-miR-484, hsa-miR-6794-5p, hsa-miR-8063, hsa-miR-4663, hsa-miR-582-5p, hsa-miR-9-5p, hsa-miR-4439, hsa-miR-6743-5p, hsa-miR-4295, hsa-miR-92a-3p, hsa-miR-130a-3p, hsa-miR-454-3p, hsa-miR-124-3p, hsa-miR-4306, hsa-miR-6825-5p, hsa-miR-520h, hsa-miR-15b-5p, hsa-miR-671-5p, hsa-let-7e-5p, hsa-miR-1207-5p,
hsa-miR-4271, hsa-miR-663b, hsa-miR-3190-3p, hsa-miR-1912-3p, hsa-miR-3937, hsa-miR-561-3p, hsa-miR-6728-3p, hsa-miR-4693-3p, hsa-miR-519c-3p, hsa-miR-520d-5p, hsa-miR-4491, hsa-miR-335-5p, hsa-miR-4716-3p, hsa-miR-451b, hsa-miR-519a-3p, hsa-miR-4728-5p, hsa-miR-19b-3p, hsa-miR-6780b-5p, hsa-miR-301b-3p, hsa-miR-495-3p, hsa-miR-130b-3p, hsa-miR-1305, hsa-miR-10b-5p, hsa-miR-3136-5p, hsa-miR-4657,
hsa-miR-500b-3p, hsa-miR-519b-3p, hsa-miR-4763-3p, hsa-miR-6783-5p, hsa-miR-3666, hsa-miR-6883-5p, hsa-miR-342-5p, hsa-miR-378a-3p, hsa-miR-7108-5p, hsa-miR-4743-5p, hsa-miR-181b-5p, hsa-miR-365b-3p, hsa-miR-548e-5p, hsa-miR-6877-3p, hsa-miR-301a-3p, hsa-miR-195-5p, hsa-miR-149-3p, hsa-miR-218-5p, hsa-miR-6833-5p, hsa-miR-4688, hsa-miR-4664-5p, hsa-miR-607, hsa-miR-93-3p, hsa-miR-28-5p, hsa-miR-943,
hsa-miR-19a-3p, hsa-miR-25-3p, hsa-miR-185-5p, hsa-miR-30a-5p, hsa-miR-95-5p, hsa-miR-3156-3p, hsa-miR-483-3p, hsa-miR-154-3p, hsa-miR-744-5p, hsa-miR-4290, hsa-miR-4301, hsa-miR-101-3p, hsa-miR-4668-5p, hsa-miR-1-5p
